Organism: Drosophila melanogaster
Source: TFLink, small- and large-scale evidence

Targets (3):
- InR (Insulin-like receptor)
- CG7943 (uncharacterized protein)
- RpL32 (Ribosomal protein L32)

Transcription factor: Crg-1 (Circadianly Regulated Gene)
